Disease: Cowden syndrome 6
Species: Rattus norvegicus
Database: Alliance of Genome Resources disease annotations
Description: A Cowden syndrome that has material basis in heterozygous mutation in the AKT1 gene on chromosome 14q32.3.
Identifier: DOID:0081002
Synonyms: Cowden disease 6; CWS6
Parent terms: is a autosomal dominant disease; is a Cowden syndrome
Evidence codes: IEA electronic annotation

Associated genes (1):
- Akt1 (AKT serine/threonine kinase 1): implicated via orthology, IEA based on AKT1 (Hsa)
